GO term: dCMP catabolic process
Species: Macaca mulatta
Database: Gene Ontology annotations
Description: The chemical reactions and pathways resulting in the breakdown of dCMP, deoxycytidine monophosphate.
Identifier: GO:0006249
Synonyms: dCMP breakdown; dCMP catabolism; dCMP degradation
Parent terms: is a pyrimidine deoxyribonucleoside monophosphate catabolic process; is a pyrimidine deoxyribonucleotide catabolic process; is a dCMP metabolic process
Aspect: biological process
Evidence codes: IEA electronic annotation

Genes annotated directly: involved in, IEA (7):
- CDA (cytidine deaminase)
- DPYD (dihydropyrimidine dehydrogenase)
- DPYS (dihydropyrimidinase)
- NT5C (5', 3'-nucleotidase, cytosolic)
- UPB1 (beta-ureidopropionase 1)
- UPP1 (uridine phosphorylase 1)
- UPP2 (uridine phosphorylase 2)
